microRNA set: TRIM8
Species: Homo sapiens
Database: miEAA, miRTarBase mature

microRNAs (21):
- hsa-miR-6809-3p
- hsa-miR-20b-5p
- hsa-miR-182-5p
- hsa-miR-7-5p
- hsa-miR-106b-5p
- hsa-miR-4768-5p
- hsa-miR-6833-3p
- hsa-miR-335-5p
- hsa-miR-519d-3p
- hsa-miR-3140-3p
- hsa-miR-4795-3p
- hsa-miR-17-5p
- hsa-miR-20a-5p
- hsa-miR-93-5p
- hsa-miR-126-5p
- hsa-miR-4477a
- hsa-miR-656-3p
- hsa-miR-130b-5p
- hsa-miR-6885-3p
- hsa-miR-4753-3p
- hsa-miR-889-3p
